Organism: Danio rerio
Source: Gene Ontology annotations
Aspect: biological process
Evidence codes: IBA biological aspect of ancestor

Genes annotated directly: involved in, IBA (5):
- st3gal1 (ST3 beta-galactoside alpha-2,3-sialyltransferase 1)
- st3gal1l (ST3 beta-galactoside alpha-2,3-sialyltransferase 1, like)
- st3gal2 (ST3 beta-galactoside alpha-2,3-sialyltransferase 2)
- st6gal1 (ST6 beta-galactosamide alpha-2,6-sialyltranferase 1)
- st6gal2a (ST6 beta-galactosamide alpha-2,6-sialyltranferase 2a)

GO term: sialylation
The covalent attachment of sialic acid to a substrate molecule.
Identifier: GO:0097503
Parent terms: is a macromolecule modification
